Organism: Homo sapiens
Source: miEAA, miRTarBase mature

microRNAs (2):
- hsa-miR-26b-5p
- hsa-miR-335-5p

microRNA set: ADGB
